# abnormal embryonic neuroepithelial layer differentiation

Organism: Mus musculus
Source: Mouse Genome Informatics, Mammalian Phenotype annotations of single-gene genotypes

abnormal or arrest of differentiation or patterning of the epithelial cell layer that lines the neural tube and develops into the nervous system and into the neural crest cells

Genes whose perturbation gives this phenotype (17):
- Ankmy2 (ankyrin repeat and MYND domain containing 2): Ankmy2<tm1b(EUCOMM)Hmgu>/Ankmy2<tm1b(EUCOMM)Hmgu> PMID:32702291
- Apaf1 (apoptotic peptidase activating factor 1): Apaf1<Gt(IRESBetageo)XIX18Pgr>/Apaf1<Gt(IRESBetageo)XIX18Pgr> PMID:9753320
- Brca1 (breast cancer 1, early onset): Brca1<tm1Bhk>/Brca1<tm1Bhk> PMID:8563759
- Brd2 (bromodomain containing 2): H2-Oa/Brd2<Tg(otx2-lacZ)F5pImat>/H2-Oa/Brd2<Tg(otx2-lacZ)F5pImat> PMID:22885183
- Casp9 (caspase 9): Casp9<tm1Flv>/Casp9<tm1Flv> PMID:9708735
- Coq7 (demethyl-Q 7): Coq7<tm1Tsh>/Coq7<tm1Tsh> PMID:11716496
- Erbb3 (erb-b2 receptor tyrosine kinase 3): Erbb3<tm1Gne>/Erbb3<tm1Gne> PMID:9362461
- Folr1 (folate receptor alpha): Folr1<tm1Fnn>/Folr1<tm1Fnn> PMID:10508523
- H2-Oa (histocompatibility 2, O region alpha locus): H2-Oa/Brd2<Tg(otx2-lacZ)F5pImat>/H2-Oa/Brd2<Tg(otx2-lacZ)F5pImat> PMID:22885183
- Llgl1 (LLGL1 scribble cell polarity complex component): Llgl1<tm1.1Vv>/Llgl1<tm1.1Vv> PMID:15037549
- Mgat1 (mannoside acetylglucosaminyltransferase 1): Mgat1<tm1Jxm>/Mgat1<tm1Jxm> PMID:8187759
- Mib1 (MIB E3 ubiquitin protein ligase 1): Mib1<tm1Art>/Mib1<tm1Art> PMID:16061358
- Mycn (Mycn proto-oncogene, bHLH transcription factor): Mycn<tm1Par>/Mycn<tm1Par> PMID:1459449
- Phgdh (3-phosphoglycerate dehydrogenase): Phgdh<tm1.1Shfu>/Phgdh<tm1.1Shfu> PMID:14645240
- Smarcc1 (SWI/SNF related BAF chromatin remodeling complex subunit C1): Smarcc1<tm1Rhs>/Smarcc1<+> PMID:11604513
- Vcl (vinculin): Vcl<tm1Eda>/Vcl<tm1Eda> PMID:9486805
- Zic3 (zinc finger protein of the cerebellum 3): Zic3<tm1Bca>/Zic3<tm1Bca> PMID:16397896; Zic3<tm1Bca>/Y PMID:16397896

Identifier: MP:0000786
Parent terms: is a abnormal brain development; is a abnormal embryonic neuroepithelium morphology
